Organism: Caenorhabditis elegans
Source: Alliance of Genome Resources curated wild-type expression
Further genes annotated only to more specific terms: 529

Genes expressed here (72):
- aak-2 (5'-AMP-activated protein kinase catalytic subunit alpha-2): (Nematoda Life Stage, in situ reporter) PMID:23213370
- acs-1 (Medium-chain acyl-CoA ligase ACSF2, mitochondrial): (Nematoda Life Stage, RNA in situ) PMID:22426533
- aip-1 (AN1-type domain-containing protein): (Nematoda Life Stage, in situ reporter) PMID:26828939
- alg-1 (Protein argonaute-1): (Nematoda Life Stage, expression assay) PMID:36790166; (Nematoda Life Stage, immunohistochemistry) PMID:22448270
- alg-2 (Protein argonaute-1): (Nematoda Life Stage, expression assay) PMID:36790166; (Nematoda Life Stage, in situ reporter) PMID:22448270
- alkb-8 (Fe2OG dioxygenase domain-containing protein): (Nematoda Life Stage, in situ reporter) PMID:30338756
- bam-2 (Neurexin-related protein bam-2): (Nematoda Life Stage, in situ reporter) PMID:14551437
- ccdc-55 (Nuclear speckle splicing regulatory protein 1 homolog): (Nematoda Life Stage, in situ reporter) PMID:22285439
- cdk-11.1 (Cyclin-dependent kinase 11.1): (Nematoda Life Stage, in situ reporter) PMID:29886128
- cdk-11.2 (Cyclin-dependent kinase 11.2): (Nematoda Life Stage, in situ reporter) PMID:29886128
- cest-17 (Carboxylic ester hydrolase): (Nematoda Life Stage, in situ reporter) PMID:15492775
- ckb-3 (Putative choline kinase B3): (dauer larva Ce, in situ reporter) PMID:30827916
- clr-1 (Receptor-type tyrosine-protein phosphatase;protein-tyrosine-phosphatase): (Nematoda Life Stage, expression assay) PMID:28634272
- cog-1 (Homeobox domain-containing protein): (Nematoda Life Stage, in situ reporter) PMID:30745431
- cri-2 (Putative metalloproteinase inhibitor tag-225): (Nematoda Life Stage, in situ reporter) PMID:30992386
- div-1 (DNA polymerase alpha subunit B): (Nematoda Life Stage, in situ reporter) PMID:29775245
- dsh-1 (DiSHevelled related): (Nematoda Life Stage, in situ reporter) PMID:21912529
- endu-2 (EndoU domain-containing protein): (Nematoda Life Stage, expression assay) PMID:33627668
- ergo-1 (Piwi domain-containing protein;Piwi-like protein ergo-1): (Nematoda Life Stage, expression assay) PMID:36790166
- etr-1 (RRM domain-containing protein): (Nematoda Life Stage, immunohistochemistry) PMID:28648844
- famk-1 (Extracellular serine/threonine protein kinase CeFam20): (L4 larva Ce, in situ reporter) PMID:31541016
- fln-1 (Calponin-homology (CH) domain-containing protein;FiLamiN (actin binding protein) homolog): (Nematoda Life Stage, in situ reporter) PMID:21799850
- gpa-4 (Guanine nucleotide-binding protein alpha-4 subunit): (Nematoda Life Stage, in situ reporter) PMID:34423282
- gvd-1 (Mediator of RNA polymerase II transcription subunit 21): (adult Ce, in situ reporter) PMID:37310364; (larva Ce, in situ reporter) PMID:37310364
- ham-1 (Stork-head box protein ham-1): (L3 larva Ce, in situ reporter) PMID:22901814
- htz-1 (Histone H2A.V): (Nematoda Life Stage, in situ reporter) PMID:24346701
- lep-5 (ncRNA): (Nematoda Life Stage, RNA in situ) PMID:30956008
- let-418 (Protein let-418): (Nematoda Life Stage, in situ reporter) PMID:21060680
- let-526 (ARID domain-containing protein): (Nematoda Life Stage, in situ reporter) PMID:22119053
- lin-12 (lin-12/Notch intracellular domain): (Nematoda Life Stage, expression assay) PMID:35966394
- lnkn-1 (Protein linkin): (L4 larva Ce, in situ reporter) PMID:25437307; (L3 larva Ce, in situ reporter) PMID:25437307; 1 more
- mab-10 (NAB transcription cofactor mab-10): (Nematoda Life Stage, RNA in situ) PMID:21862562
- mett-10 (U6 small nuclear RNA (adenine-(43)-N(6))-methyltransferase): (Nematoda Life Stage, in situ reporter) PMID:19596901
- mir-71 (ncRNA): (all stages Ce, in situ reporter) PMID:20226079
- mir-84 (ncRNA): (Nematoda Life Stage, in situ reporter) PMID:17065234
- nhr-1 (Nuclear hormone receptor family member nhr-1;Nuclear receptor domain-containing protein): (Nematoda Life Stage, in situ reporter) PMID:38356318
- nrde-3 (Nuclear RNAi defective-3 protein): (Nematoda Life Stage, expression assay) PMID:36790166
- pan-1 (P-granule-associated novel protein 1): (Nematoda Life Stage, in situ reporter) PMID:23682709
- pas-5 (Proteasome subunit alpha type-5): (Nematoda Life Stage, in situ reporter) PMID:21930893
- pezo-1 (Piezo-type mechanosensitive ion channel component 1): (all stages Ce, expression assay) PMID:32490809
- pha-4 (Defective pharyngeal development protein 4): (Nematoda Life Stage, in situ reporter) PMID:21177963
- ppw-1 (Piwi domain-containing protein): (Nematoda Life Stage, expression assay) PMID:36790166
- prkl-1 (LIM zinc-binding domain-containing protein): (Nematoda Life Stage, in situ reporter) PMID:21912529
- ptb-1 (RRM domain-containing protein): (Nematoda Life Stage, in situ reporter) PMID:27198602
- ptc-3 (Protein patched homolog 3): (Nematoda Life Stage, in situ reporter) PMID:21215260
- rab-6.1 (Ras-related protein rab-6.1): (Nematoda Life Stage, in situ reporter) PMID:26891225
- raga-1 (GTP-binding protein): (adult Ce, in situ reporter) PMID:20523893
- rin-1 (Protein kinase domain-containing protein;Protein sprint;Rab-GAP TBC domain-containing protein;SH2 domain-containing protein;TLDc domain-containing protein;VPS9 domain-containing protein): (Nematoda Life Stage, in situ reporter) PMID:23900541
- riok-1 (Serine/threonine-protein kinase RIO1): (Nematoda Life Stage, in situ reporter) PMID:24929033
- rnf-121 (E3 ubiquitin ligase rnf-121): (Nematoda Life Stage, in situ reporter) PMID:20357004
- rpn-10 (26S proteasome non-ATPase regulatory subunit 4): (Nematoda Life Stage, in situ reporter) PMID:26828939
- sago-1 (Piwi-like protein): (Nematoda Life Stage, expression assay) PMID:36790166
- sid-5 (Systemic RNA interference defective protein 5): (Nematoda Life Stage, immunohistochemistry) PMID:22981770
- sir-2.3 (NAD-dependent protein deacylase sir-2.3): (Nematoda Life Stage, in situ reporter) PMID:23438705
- sma-3 (Dwarfin sma-3): (Nematoda Life Stage, in situ reporter) PMID:28549065
- snpc-4 (snRNA-activating protein complex subunit 4 homolog): (Nematoda Life Stage, in situ reporter) PMID:21177963
- sod-1 (Superoxide dismutase): (Nematoda Life Stage, in situ reporter) PMID:26621324
- sod-4 (Extracellular superoxide dismutase;Superoxide dismutase): (Nematoda Life Stage, in situ reporter) PMID:26621324
- somi-1 (Zinc finger protein somi-1): (Nematoda Life Stage, in situ reporter) PMID:21979920; (Nematoda Life Stage, immunohistochemistry) PMID:21979920
- sup-26 (RRM domain-containing protein): (Nematoda Life Stage, expression assay) PMID:28279983
- swsn-9 (Bromo domain-containing protein): (Nematoda Life Stage, in situ reporter) PMID:25713357
- T15B7.15 (GRIP domain-containing protein): (Nematoda Life Stage, in situ reporter) PMID:20430011
- timp-1 (NTR domain-containing protein): (Nematoda Life Stage, in situ reporter) PMID:30992386
- tlk-1 (Protein kinase domain-containing protein;Serine/threonine-protein kinase tousled-like 1): (Nematoda Life Stage, in situ reporter) PMID:30635266
- tps-1 (Alpha,alpha-trehalose-phosphate synthase): (Nematoda Life Stage, in situ reporter) PMID:33673074
- tsp-21 (Tetraspanin-21): (adult Ce, in situ reporter) PMID:25978409; (L3 larva Ce, in situ reporter) PMID:25978409; 2 more
- vang-1 (Vang-like protein): (Nematoda Life Stage, in situ reporter) PMID:21912529
- vps-52 (Vacuolar protein sorting-associated protein 52 homolog): (Nematoda Life Stage, in situ reporter) PMID:24244204
- vsra-1 (Piwi domain-containing protein): (Nematoda Life Stage, expression assay) PMID:36790166
- xbx-5 (X-BoX promoter element regulated): (Nematoda Life Stage, in situ reporter) PMID:15790967
- Y56A3A.7 (Homeobox protein cut-like): (Nematoda Life Stage, in situ reporter) PMID:20226079
- zmp-2 (Matrix metalloproteinase-B): (larva Ce, in situ reporter) PMID:20600277

Structure: somatic gonad
The components of the gonad that are separate from the germline proper. In hermaphrodite, these include five tissues which are all derived from the somatic primordium : the distal tip cells, the gonadal sheath, the spermatheca, the spermatheca-uterine valve (sp-ut)  and the uterus.
Identifier: WBbt:0005785
Parent terms: is a Anatomy; part of gonad
Child terms with annotated genes: hermaphrodite somatic gonadal cell (562)
